Organism: Mus musculus
Source: CellMarker 2.0
Tissue: Brain
Condition: Neuroblastoma

Marker genes (3):
- Snai2 (snail family zinc finger 2): experiment (PMID 35121657)
- Tlr3 (toll-like receptor 3): experiment (PMID 35121657)
- Yap1 (yes-associated protein 1): experiment (PMID 35121657)

Cell type: Mesenchymal cell, Brain, Neuroblastoma
Cell Ontology: CL:0008019
Papers: Epigenetic state determines inflammatory sensing in neuroblastoma. Proceedings of the National Academy of Sciences of the United States of America 2022 (PMID 35121657)
